Cough headache
Homo sapiens, Enrichr library Rare Diseases AutoRIF Gene Lists

Set type: genes associated with a disease
Resource: https://amp.pharm.mssm.edu/geneshot/

Genes (113):
ACE, ADCYAP1, ADIPOQ, AFP, AGA, AHR, ANG, APOE, ASL, ATP1A2, AVP, BAD, BCR, BDNF, BID, C2, C3, C5, C6, C7, CA2, CACNA1A, CAD, CALCA, CAV2,
CD4, CFP, CHIA, CIC, COIL, COL4A1, COMT, CPM, CRP, CYP19A1, CYP2D6, DAO, DBP, DRD2, ECD, EHF, ESR1, F2, FEV, FOS, GAN, GCA, GRIA1, GRIA3, HP,
ICAM1, IL10, ITCH, KARS1, KCNK18, KIT, KY, LARS1, LRP1, LYN, MALL, MAOA, MARCO, MEF2D, MMD, MSC, MTHFR, MTM1, MUSK, NAV1, NGF, NNT, NOS1, NOS2, NOS3,
NOTCH3, NPS, NTS, ORAI1, OTC, PAH, PALM, PDF, POLE, PRDM16, PRKN, PRRT2, PTGS2, PTH, PTS, RAMP1, RAN, REN, RHO, S100B, SCD, SCN1A, SLC2A1, SLC6A4, SNAP25,
SRI, STAM, STIM1, TG, TLE5, TNC, TNF, TRPA1, TRPM8, TRPV1, TST, TTPA, VIP
